carbohydrate:monoatomic cation symporter activity
Danio rerio, Gene Ontology annotations

Enables the transfer of a solute or solutes from one side of a membrane to the other according to the reaction: sugar(out) + cation(out) = sugar(in) + cation(in).

Identifier: GO:0005402
Synonyms: cation/sugar symporter activity; cation:sugar symporter activity
Parent terms: is a carbohydrate transmembrane transporter activity; is a solute:monoatomic cation symporter activity
Child terms with annotated genes: carbohydrate:proton symporter activity (2); D-glucose:sodium symporter activity (1); L-ascorbate:sodium symporter activity (2); sucrose:monoatomic cation symporter activity (1)
Aspect: molecular function
Evidence codes: IEA electronic annotation

Genes annotated directly (2):
- slc5a9 (solute carrier family 5 member 9): enables, IEA
- slc5a10 (solute carrier family 5 member 10): enables, IEA

Further genes annotated to more specific terms (5):
- slc23a1 (solute carrier family 23 member 1)
- slc23a2 (solute carrier family 23 member 2)
- slc45a1 (solute carrier family 45 member 1)
- slc45a4b (solute carrier family 45 member 4b)
- slc60a2b (solute carrier family 60 member 2b)
